# regulation of intracellular estrogen receptor signaling pathway

Organism: Mus musculus
Source: Gene Ontology annotations
Aspect: biological process
Evidence codes: IDA direct assay; IEA electronic annotation; IMP mutant phenotype; ISO sequence orthology; ISS sequence or structural similarity

Any process that modulates the frequency, rate or extent of the activity of an intracellular estrogen receptor signaling pathway.

Genes annotated directly (3):
- Fshr (follicle stimulating hormone receptor): acts upstream of or within, IMP PMID:18063689; IMP PMID:18676690
- Src (src proto-oncogene, non-receptor tyrosine kinase): acts upstream of or within, IMP (regulates estrogen receptor signaling pathway) PMID:16007215
- Carm1 (coactivator-associated arginine methyltransferase 1): involved in, IDA PMID:19843527

Genes annotated directly: involved in, ISS; IEA; ISO (7):
- Lats1 (large tumor suppressor)
- Dnaaf4 (dynein axonemal assembly factor 4)
- Ddrgk1 (DDRGK domain containing 1)
- Ufl1 (UFM1 specific ligase 1)
- Ufm1 (ubiquitin-fold modifier 1)
- Uba5 (ubiquitin-like modifier activating enzyme 5)
- Ufsp2 (UFM1-specific peptidase 2)

Further genes annotated to more specific terms (29):
Ar Brca1 Cdk12 Cnot1 Cnot2 Cnot3 Cnot9 Cyp7b1 Foxa1 Hdac1 Hdac2 Hdac6 Isl1 Kank2 Kmt2d Lbh Med1 Pagr1a Pak1 Parp1 Phb2 Skp2 Srarp Strn3 Trp63
Vps11 Vps18 Wbp2 Zfp366

Identifier: GO:0033146
Synonyms: regulation of estrogen receptor signalling pathway
Parent terms: is a regulation of intracellular steroid hormone receptor signaling pathway
Regulates: regulates estrogen receptor signaling pathway
Child terms with annotated genes: negative regulation of intracellular estrogen receptor signaling pathway (16); positive regulation of intracellular estrogen receptor signaling pathway (14)
